# Sgk1

Organism: Mus musculus
Source: miEAA, NPInter mature

microRNAs (9):
- mmu-miR-188-3p
- mmu-miR-1952
- mmu-miR-19a-3p
- mmu-miR-19b-3p
- mmu-miR-22-3p
- mmu-miR-466h-5p
- mmu-miR-466j
- mmu-miR-690
- mmu-miR-763
